AC123023.1
Homo sapiens, LncTarD

Positively regulated targets (1):
- JAG2 (jagged canonical Notch ligand 2): Colon cancer, cell growth(+);cell metastasis(+); PMID 30473216
